negative regulation of protein phosphorylation
Gallus gallus, Gene Ontology annotations

Any process that stops, prevents or reduces the rate of addition of phosphate groups to amino acids within a protein.

Identifier: GO:0001933
Synonyms: down regulation of protein amino acid phosphorylation; down-regulation of protein amino acid phosphorylation; downregulation of protein amino acid phosphorylation; negative regulation of protein amino acid phosphorylation
Parent terms: is a regulation of protein phosphorylation; is a negative regulation of protein modification process; is a negative regulation of phosphorylation
Regulates: negatively regulates protein phosphorylation
Child terms with annotated genes: negative regulation of protein kinase activity (6); negative regulation of protein autophosphorylation (2); negative regulation of endoplasmic reticulum stress-induced eIF2 alpha phosphorylation (1)
Aspect: biological process
Evidence codes: IMP mutant phenotype; ISS sequence or structural similarity

Genes annotated directly (2):
- CHP1 (calcineurin like EF-hand protein 1): involved in, ISS
- MMP2 (matrix metallopeptidase 2): involved in, IMP (occurs in mesenchymal stem cell) PMID:17604018

Further genes annotated to more specific terms (7):
- AIDA (axin interactor, dorsalization associated)
- DNAJC3 (DnaJ heat shock protein family (Hsp40) member C3)
- HSPB1 (heat shock protein family B (small) member 1)
- PDCD4 (programmed cell death 4)
- PTK2 (protein tyrosine kinase 2)
- PTPRJ (protein tyrosine phosphatase, receptor type J)
- THY1 (Thy-1 cell surface antigen)
